Organism: Mus musculus
Source: Alliance of Genome Resources disease annotations
Evidence codes: IEA electronic annotation; TAS traceable author statement

Associated genes (16):
- Aars1 (alanyl-tRNA synthetase 1): implicated via orthology, IEA based on ALA1 (Sce)
- Aars2 (alanyl-tRNA synthetase 2, mitochondrial): implicated via orthology, IEA based on ALA1 (Sce)
- Atcay (ATCAY kinesin light chain interacting caytaxin): implicated via orthology, IEA based on ATCAY (Hsa)
- Cacna1a (calcium channel, voltage-dependent, P/Q type, alpha 1A subunit): implicated, TAS (Cacna1a<tm2.1Maag>) PMID:21870131
- Caprin1 (cell cycle associated protein 1): implicated via orthology, IEA based on CAPRIN1 (Hsa)
- Frmd4a (FERM domain containing 4A): implicated via orthology, IEA based on FRMD4A (Hsa)
- Gemin5 (gem nuclear organelle associated protein 5): implicated via orthology, IEA based on gemin5 (Dre)
- L2hgdh (L-2-hydroxyglutarate dehydrogenase): implicated via orthology, IEA based on L2HGDH (Hsa)
- Pnpla6 (patatin-like phospholipase domain containing 6): implicated via orthology, IEA based on sws (Dme)
- Pnpla7 (patatin-like phospholipase domain containing 7): implicated via orthology, IEA based on sws (Dme)
- Polg (polymerase (DNA directed), gamma): implicated via orthology, IEA based on POLG (Hsa)
- Rpgrip1l (Rpgrip1-like): implicated via orthology, IEA based on RPGRIP1L (Hsa)
- Samd9l (sterile alpha motif domain containing 9-like): implicated via orthology, IEA based on SAMD9L (Hsa)
- Syne1 (spectrin repeat containing, nuclear envelope 1): implicated via orthology, IEA based on SYNE1 (Hsa)
- Vps13a (vacuolar protein sorting 13A): implicated via orthology, IEA based on VPS13 (Sce)
- Vps13c (vacuolar protein sorting 13C): implicated via orthology, IEA based on VPS13 (Sce)

Further genes annotated to more specific terms (160):
Afg3l1, Afg3l2, Agtr1a, Agtr1b, Ankfy1, Ano10, Aptx, Atg5, Atg7, Atm, Atn1, Atp8a2, Atr, Atxn1, Atxn10, Atxn1l, Atxn2, Atxn2l, Atxn3, Atxn7, Atxn7l2, Bak1, Bax, Bean1, Becn1,
Bik, Brf1, Ca8, Cacna1b, Cacna1e, Cacna1g, Cacnb4, Camta1, Ccdc88c, Coa7, Coq8a, Coq8b, Cwf19l1, Dab1, Dnajc19, Dnmt1, Eef2, Elovl4, Elovl5, Fat2, Fgf14, Fxn, Gdap2, Gfpt1, Gfpt2,
Grid2, Grm1, Hdac4, Hspa1b, Hspa1l, Hspa2, Hspa8, Ifng, Ift140, Il2, Il6, Itm2b, Itpr1, Itpr2, Itpr3, Kars1, Kcnc3, Kcnd3, Mme, Mre11a, Msto1, mt-Atp6, mt-Nd1, Nop56, Nptx1,
Pcna, Pdyn, Pik3r5, Pitrm1, Pld3, Pmpca, Pnkp, Pnpt1, Polr3b, Ppp2r2a, Ppp2r2b, Ppp2r2c, Ppp2r2d, Prdx3, Prkcg, Pum1, Rab3a, Rere, Rfc1, Rnf216, Rubcn, S100b, Sacs, Scyl1, Setx,
Sil1, Skor2, Slc18a2, Slc1a1, Slc1a3, Slc1a4, Slc1a5, Slc1a6, Slc1a7, Slc9a1, Snx13, Snx14, Snx25, Sptb, Sptbn1, Sptbn2, Sptbn4, Stub1, Syt14, Tardbp, Tbp, Tbpl1, Tbpl2, Tdp1, Tdp2,
Tgm6, Th, Thap11, Thg1l, Tmem240, Top1mt, Tpp1, Trp53, Trp63, Trp73, Trpc3, Ttbk2, Ttpa, Tubb1, Tubb2a, Tubb2b, Tubb3, Tubb4a, Tubb4b, Tubb5, Tubb6, Twnk, Uba5, Ufm1, Vldlr,
Vps11, Vps13d, Vps41, Vwa3b, Wdr81, Wwox, Xrcc1, Zfhx2, Zfhx3, Zfhx4

Disease: cerebellar ataxia
A hereditary ataxia that is characterized by ataxia originating in the cerebellum.
Identifier: DOID:0050753
Synonyms: adiadochokinesis; cerebellar ataxias; Cerebellar Dysmetria; Cerebellar Hemiataxia; Cerebellar Incoordination; Cerebellar Incoordinations
Parent terms: is a hereditary ataxia; is a Spinocerebellar Ataxias
Child terms with annotated genes: autosomal recessive cerebellar ataxia (81); episodic ataxia type 5 (1); episodic ataxia type 6 (6); hypomyelinating leukodystrophy 8 (1); ITM2B-related cerebral amyloid angiopathy 2 (1); cerebellar ataxia, neuropathy, and vestibular areflexia syndrome (1); mitochondrial myopathy and ataxia (1); cerebellofaciodental syndrome (1); 3-methylglutaconic aciduria type 5 (1); short-rib thoracic dysplasia 9 with or without polydactyly (1); familial hemiplegic migraine 1 (3); Gillespie syndrome (1); Gordon Holmes syndrome (3); autosomal dominant cerebellar ataxia (71)
